# Alexia

Organism: Homo sapiens
Source: Enrichr library GeDiPNet 2023
Set type: genes associated with a disease
Resource: http://gedipnet.bicnirrh.res.in/

Genes (9):
- C9orf72 (C9orf72-SMCR8 complex subunit)
- CHMP2B (charged multivesicular body protein 2B)
- DNAAF4 (dynein axonemal assembly factor 4)
- GRN (granulin precursor)
- MAPT (microtubule associated protein tau)
- PSEN1 (presenilin 1)
- TMEM106B (transmembrane protein 106B)
- TREM2 (triggering receptor expressed on myeloid cells 2)
- VCP (valosin containing protein)
